# voltage-gated monoatomic ion channel activity involved in regulation of postsynaptic membrane potential (GO:1905030)

Organism: Rattus norvegicus
Source: miEAA, GO Annotations indirect mature

microRNAs (1):
rno-miR-223-3p
